Polr2i (polymerase (RNA) II (DNA directed) polypeptide I)
Mus musculus, RegNetwork

Targets (153):
Adcy1, Adcy10, Adcy2, Adcy3, Adcy4, Adcy5, Adcy6, Adcy7, Adcy8, Adcy9, Ak3, C80913, Ccar1, Ccnh, Ccnt1, Cdc40, Cdk7, Clp1, Cpsf1, Cpsf2, Cpsf3, Cpsf7, Cstf2, Cstf3, Ctdp1,
Ctps1, Ctps2, Dgcr8, Dhx38, Dhx9, Drosha, Eftud2, Ell, Eloa, Elob, Eloc, Entpd1, Entpd2, Entpd3, Entpd8, Ercc2, Ercc3, Ercc5, Ercc6, Ercc8, Gch1, Gtf2a1, Gtf2b, Gtf2e1, Gtf2f1,
Gtf2f2, Gtf2h3, Gtf2h4, Gucy1a1, Gucy1a2, Gucy1b1, Gucy1b2, Gucy2c, Gucy2d, Gucy2e, Gucy2f, Hnrnpa0, Hnrnpa2b1, Hnrnpf, Hnrnpu, Hnrnpul1, Hoxa11, Hoxa6, Hoxa9, Hoxb8, Hoxc5, Hoxd12, Hoxd4, Hoxd9, Itpa,
Jdp2, Lsm2, Mettl3, Mnat1, Mocs1, Ncbp1, Ncbp2, Ndufb7, Nelfb, Nelfe, Nme1, Nme2, Nme3, Nme4, Nme5, Nme6, Nme7, Npr1, Npr2, Ntpcr, Nudt2, Pcbp1, Pcbp2, Pcna, Pklr,
Pkm, Pnpt1, Polr1h, Polr2b, Polr2d, Polr2e, Polr2f, Polr2g, Polr2h, Polr2j, Polr2k, Polr2l, Prpf4, Prpf6, Prpf8, Rbm5, Rngtt, Rnmt, Sf3a1, Sf3a3, Sf3b1, Sf3b2, Sf3b3, Sf3b4, Sf3b5,
Sf3b6, Smc1a, Snrnp200, Snrnp40, Snrnp70, Snrpa1, Snrpd1, Snrpd3, Snrpf, Snrpg, Srsf1, Srsf11, Srsf6, Srsf9, Sugp1, Supt4a, Supt5, Taf1, Taf4, Taf6, Taf9, Tbp, Tcea1, U2af1, U2af2,
Upf3b, Uqcr11, Xab2
